Organism: Homo sapiens
Source: Harmonizome dataset GeneRIF Biological Term Annotations
Set type: biological term
Association: gene-biological term associations from literature-supported statements describing functions of genes
Measurement: association by literature curation

Genes (14):
- CXCR4 (C-X-C motif chemokine receptor 4)
- GSX2 (GS homeobox 2)
- ARX (aristaless related homeobox)
- ATRX (ATRX chromatin remodeler)
- SOX1 (SRY-box transcription factor 1)
- HTR1A (5-hydroxytryptamine receptor 1A)
- SOD1 (superoxide dismutase 1)
- PPARGC1A (PPARG coactivator 1 alpha)
- CACNA1A (calcium voltage-gated channel subunit alpha1 A)
- ZEB2 (zinc finger E-box binding homeobox 2)
- PTEN (phosphatase and tensin homolog)
- NRG1 (neuregulin 1)
- SST (somatostatin)
- ARL13B (ARF like GTPase 13B)

Set: interneuron
A neuron that conveys impulses from one neuron to another. (BRENDA Tissue and Enzyme Source Ontology, BTO_0003811)
